MSpapaaa
Caenorhabditis elegans, WormBase anatomy annotations

embryonic cell

Identifier: WBbt:0006191
Parent terms: is a embryonic cell

Genes expressed here (2):
- egl-18 (Putative transcription factor egl-18): WBPaper00004833
- elt-6 (Transcription factor elt-6): WBPaper00040986; WBPaper00004833

Genes expressed here: WBPaper00040986 (4):
ceh-21, lin-26, myrf-2, rad-54.L2
